Organism: Homo sapiens
Source: Rat Genome Database disease ontology annotations
Evidence codes: IAGP association of genotype and phenotype; IDA direct assay; IEP expression pattern

Genes annotated directly (48):
- ADAM9 (ADAM metallopeptidase domain 9): IEP PMID:19473694
- BCL2 (BCL2 apoptosis regulator): disease progression, IEP PMID:18561741
- BRCA1 (BRCA1 DNA repair associated): IDA PMID:10442317
- CADM1 (cell adhesion molecule 1): severity, IEP PMID:17009984
- CCND1 (cyclin D1): IEP PMID:18301453
- CCNE1 (cyclin E1): IEP PMID:18301453
- CCNG1 (cyclin G1): IEP PMID:16845792
- CD274 (CD274 molecule): severity, IEP PMID:23521696
- CD46 (CD46 molecule): IEP PMID:9358772
- CDH1 (cadherin 1): IDA PMID:17894941
- CDK4 (cyclin dependent kinase 4): disease progression, IEP PMID:18301453
- CDKN1A (cyclin dependent kinase inhibitor 1A): IEP PMID:9546362
- CDKN1B (cyclin dependent kinase inhibitor 1B): disease progression, IEP PMID:18301453
- CDKN2A (cyclin dependent kinase inhibitor 2A): IDA PMID:16778587; IEP PMID:17415114; IEP PMID:17910346 | disease progression, IEP PMID:16406113
- CDKN2B (cyclin dependent kinase inhibitor 2B): IEP PMID:17632454
- CSF1R (colony stimulating factor 1 receptor): disease progression, IEP PMID:18565574
- CTNNA1 (catenin alpha 1): disease progression, IEP PMID:11161853
- DLG1 (discs large MAGUK scaffold protein 1): IEP PMID:15221964
- FASLG (Fas ligand): IEP PMID:17433060
- HDAC1 (histone deacetylase 1): IEP PMID:19147762
- HDAC2 (histone deacetylase 2): IEP PMID:19147762
- HDAC6 (histone deacetylase 6): IEP PMID:19147762
- HLA-DRB1 (major histocompatibility complex, class II, DR beta 1): IAGP PMID:10073700; IAGP PMID:15458897; IAGP PMID:18351579
- IGFBP3 (insulin like growth factor binding protein 3): IEP PMID:14675666; IEP PMID:17709267
- IL1B (interleukin 1 beta): susceptibility, IAGP PMID:25893807
- MGP (matrix Gla protein): IEP PMID:17960611
- MIR21 (microRNA 21): IEP PMID:26010154
- MLH1 (mutL homolog 1): IEP PMID:15807307
- MMP2 (matrix metallopeptidase 2): disease progression, IEP PMID:16619570
- MSH2 (mutS homolog 2): IEP PMID:15807307
- PDCD1 (programmed cell death 1): severity, IEP PMID:23521696
- PHB1 (prohibitin 1): IEP PMID:16426920
- PTEN (phosphatase and tensin homolog): IEP PMID:17672936
- PTGS2 (prostaglandin-endoperoxide synthase 2): disease progression, IEP PMID:18565574
- RB1 (RB transcriptional corepressor 1): IEP PMID:18234283
- RELA (RELA proto-oncogene, NF-kB subunit): disease progression, IEP PMID:16850495
- SKP2 (S-phase kinase associated protein 2): severity, IEP PMID:19094580
- SRSF1 (serine and arginine rich splicing factor 1): disease progression, IEP PMID:19718710
- STAT3 (signal transducer and activator of transcription 3): IEP PMID:17110342 | disease progression, IEP PMID:16005944
- TERC (telomerase RNA component): disease progression, IAGP PMID:15793301
- TERT (telomerase reverse transcriptase): disease progression, IEP PMID:17644806
- THRB (thyroid hormone receptor beta): IAGP PMID:11483913
- TLR9 (toll like receptor 9): disease progression, IEP PMID:17440926
- TOP2A (DNA topoisomerase II alpha): IEP PMID:19051821
- TP63 (tumor protein p63): disease progression, IEP PMID:16804722
- TP73 (tumor protein p73): disease progression, IEP PMID:11870517
- VEGFA (vascular endothelial growth factor A): IEP PMID:19723043
- XIAP (X-linked inhibitor of apoptosis): IEP PMID:18325467

Disease: cervix uteri carcinoma in situ
An uterus carcinoma in situ that is located in the uterine cervix.
Identifier: DOID:8991
Synonyms: carcinoma in situ of cervix; carcinoma in situ of uterine cervix; carcinoma of cervix stage 0; cervical intraepithelial neoplasia; Cervical Intraepithelial Neoplasia, Grade III; cervical intraepithelial neoplasia grade III with severe dysplasia
Parent terms: is a Uterine Cervical Neoplasms; is a uterus carcinoma in situ
